Set: Mitochondrion Transport Along Microtubule (GO:0047497)
Species: Homo sapiens
Database: Enrichr library GO Biological Process 2026
Set type: genes annotated to a Gene Ontology biological process
Resource: http://www.geneontology.org/

Genes (22):
ARMC10 ARMCX1 ARMCX2 ARMCX3 ARMCX6 HDAC6 HIF1A HSBP1 KIF1B KIFBP LRPPRC MAP1S MAPT MGARP NEFL OPA1 RHOT1 RHOT2 SPAST SYBU UBB UXT
